perception of rate of movement
Drosophila melanogaster, Gene Ontology annotations

The series of events by which an organism senses the speed and direction of movement of the body and its parts.

Identifier: GO:0019232
Synonyms: kinesthesia
Parent terms: is a proprioception
Aspect: biological process
Evidence codes: IMP mutant phenotype

Genes annotated directly (1):
- Tmc (Transmembrane channel-like): involved in, IMP PMID:30853433
